# rhamnolipid biosynthesis

Organism: Pseudomonas aeruginosa PAO1
Source: Gene Ontology annotations
Aspect: biological process
Evidence codes: IMP mutant phenotype

The chemical reactions and pathways resulting in the formation/production of a glycolipid surfactant that acts as a bacterial biofilm dispersal.

Genes annotated directly (1):
- rhlA (rhamnosyltransferase subunit A): involved in, IMP PMID:28715477

Identifier: GO:0106236
Parent terms: is a glycolipid biosynthetic process
